endoplasmic reticulum signal sequence receptor activity
Candida dubliniensis CD36, Gene Ontology annotations

Binding to an endoplasmic reticulum signal peptide, a short stretch of amino acids found in a protein that acts as a signal to localize the protein to the endoplasmic reticulum.

Identifier: GO:0030942
Synonyms: ER signal peptide binding
Parent terms: is a signal sequence receptor activity
Aspect: molecular function
Evidence codes: IEA electronic annotation

Genes annotated directly (2):
- CD36_86900 (signal recognition particle subunit): enables, IEA
- CD36_43650 (RNA-binding signal recognition particle subunit): enables, IEA
